Gene list: MOGS
Species: Homo sapiens
Database: Harmonizome dataset Pathway Commons Protein-Protein Interactions
Description: mannosyl-oligosaccharide glucosidase. This gene encodes the first enzyme in the N-linked oligosaccharide processing pathway. The enzyme cleaves the distal alpha-1,2-linked glucose residue from the Glc(3)-Man(9)-GlcNAc(2) oligosaccharide precursor. This protein is located in the lumen of the endoplasmic reticulum. Defects in this gene are a cause of type IIb congenital disorder of glycosylation (CDGIIb). Two transcript variants encoding different isoforms have been found for this gene. [provided by RefSeq, Mar 2009] (NCBI Entrez Gene Database, 7841)
Link: http://www.ncbi.nlm.nih.gov/gene/7841
Set type: interacting protein
Association: protein-protein associations from low-throughput or high-throughput protein-protein interaction data
Measurement: association by data aggregation

Genes (1603):
A1CF, AARS1, AASS, ABAT, ABCB10, ABCB7, ABCD1, ABCD3, ABCE1, ABCF1, ABT1, ACAA1, ACAD9, ACBD5, ACLY, ACO2, ACOT8, ACOT9, ACSL1, ACSL3, ACSL4, ACSL5, ACTA1, ACTB, ACTC1,
ACTG1, ACTG2, ACTL6A, ACTN1, ACTN2, ACTN3, ACTN4, ACTR1B, ADD1, ADD3, ADK, AFG3L2, AGBL1, AGPAT5, AGPS, AGR2, AHCY, AHNAK, AIFM1, AIMP1, AIMP2, AKAP1, AKAP8, AKAP8L, AKT1,
ALAD, ALDH18A1, ALDH1B1, ALDH1L2, ALDH2, ALDH3A2, ALDH8A1, ALDOA, ALDOC, ALKBH5, ALYREF, ANKHD1, ANKRD30B, ANP32A, ANP32B, ANXA1, ANXA2, AP1B1, AP1G2, AP2A1, AP2A2, AP2B1, AP2M1, AP3B1, AP3D1,
APC2, APEH, APEX1, API5, APLF, APMAP, ARF1, ARF4, ARFGEF1, ARFGEF2, ARHGAP1, ARHGAP4, ARHGEF10L, ARHGEF2, ARHGEF7, ARL1, ARL8B, ARPC4, ARRB1, ASCC2, ASCC3, ASF1A, ASF1B, ASNS, ASPH,
ASS1, ATAD1, ATAD3A, ATAD3B, ATAD3C, ATG7, ATIC, ATL3, ATP1A1, ATP1A2, ATP1A3, ATP1A4, ATP1B3, ATP2A1, ATP2A2, ATP2A3, ATP2B1, ATP2B2, ATP2B3, ATP2B4, ATP4A, ATP5F1A, ATP5F1B, ATP5F1C, ATP5F1D,
ATP5MF, ATP5PB, ATP5PD, ATP5PO, ATP6V1A, ATP6V1B2, ATP6V1H, ATR, ATXN10, AUH, AUP1, AURKB, B3GNT1, BABAM2, BAG6, BCAP31, BCAS2, BCLAF1, BCR, BMS1, BPIFC, BPNT1, BUB3, BUD23, BUD31,
BYSL, BZW1, BZW2, C19orf53, C1QBP, CAD, CALD1, CALML5, CALR, CALU, CAMK2D, CAMK2G, CAMSAP3, CAND1, CANX, CAP1, CAPN2, CAPRIN1, CAPZA1, CAPZB, CARD9, CARS1, CASC3, CAT, CAVIN1,
CAVIN3, CCAR1, CCDC124, CCDC47, CCDC59, CCDC86, CCDC88C, CCN1, CCNC, CCT2, CCT3, CCT4, CCT5, CCT6A, CCT7, CCT8, CD44, CD63, CD9, CDC37, CDC42, CDC5L, CDC73, CDCP1, CDK1,
CDK19, CDK2, CDK2AP1, CDK5, CDKN1A, CELF1, CENPV, CEP170, CEP250, CEP57, CEP76, CEPT1, CERS1, CFL1, CHAF1B, CHCHD1, CHCHD2, CHCHD2P9, CHD3, CHD4, CHERP, CHGB, CHI3L1, CHLSN, CHTF18,
CIP2A, CIRBP, CKAP4, CKAP5, CLCC1, CLGN, CLIC1, CLPB, CLPTM1, CLPX, CLTA, CLTC, CLTCL1, CMAS, CNBP, CNDP2, CNOT10, CNOT11, CNOT3, CNP, COBLL1, COL17A1, COLGALT1, COMT, COPA,
COPB1, COPB2, COPE, COPG1, COPG2, COQ8A, CORO7, COX6C, CPSF1, CPSF2, CPSF6, CPSF7, CPT1A, CRYBG1, CS, CSDE1, CSE1L, CSNK1A1, CSNK2B, CST4, CSTA, CSTF1, CSTF2, CSTF3, CTCF,
CTNNA1, CTNND1, CTPS1, CTPS2, CTSD, CTTN, CUL3, CUL4A, CUL4B, CWF19L1, CYB5R3, CYFIP1, CYFIP2, CYP51A1, CYRIA, CYRIB, DAGLB, DAP3, DARS1, DARS2, DAZAP1, DBR1, DBT, DCAF1, DCAF11,
DCPH1, DCTN2, DDA1, DDB1, DDB2, DDOST, DDRGK1, DDX1, DDX17, DDX18, DDX20, DDX21, DDX23, DDX27, DDX28, DDX39B, DDX3X, DDX3Y, DDX42, DDX46, DDX47, DDX5, DDX50, DDX52, DDX54,
DDX55, DDX56, DDX6, DECR1, DECR2, DHCR24, DHCR7, DHRS2, DHRS7, DHRS7B, DHX15, DHX16, DHX29, DHX38, DHX9, DIAPH1, DIMT1, DIS3, DIS3L2, DKC1, DLST, DNAH1, DNAJA1, DNAJA2, DNAJA3,
DNAJB11, DNAJB12, DNAJB6, DNAJC13, DNAJC3, DNAJC9, DNM1, DNM1L, DNM2, DNM3, DOCK8, DPM1, DPM3, DPY19L1, DPY19L3, DPY30, DPYSL2, DRG1, DSP, DSTN, DTD1, DTYMK, DUS3L, DYNC1H1, DYNC1I2,
DYNC1LI1, DYNC1LI2, ECPAS, EDEM3, EEF1A1, EEF1A2, EEF1B2, EEF1D, EEF1E1, EEF1G, EEF2, EFEMP1, EFTUD2, EHD1, EHHADH, EIF2AK2, EIF2S1, EIF2S2, EIF2S3, EIF3A, EIF3B, EIF3C, EIF3D, EIF3E, EIF3F,
EIF3G, EIF3H, EIF3I, EIF3K, EIF3L, EIF3M, EIF4A1, EIF4A2, EIF4B, EIF4E, EIF4ENIF1, EIF4G1, EIF4G3, EIF4H, EIF5B, ELAVL1, ELMO2, ELP1, EMD, EMG1, EML4, ENO1, EP400, EPB41, EPB41L1,
EPB41L2, EPB41L5, EPCAM, EPHX1, EPRS1, ERCC3, ERGIC3, ERH, ERI1, ERLIN1, ERLIN2, ERP44, ESF1, ESRP2, ESYT1, ESYT2, ETFA, EVL, EWSR1, EXOC5, EXOSC4, EXOSC5, EXOSC6, EXOSC7, EZR,
FAF2, FAM120A, FAM133B, FANCD2, FAR1, FARP1, FARSA, FASN, FASTKD2, FBL, FBXW7, FBXW8, FCHO2, FDFT1, FEN1, FERMT2, FGFBP1, FHOD1, FIP1L1, FIS1, FKBP1A, FKBP8, FLNA, FLNB, FLNC,
FMR1, FN1, FUBP1, FUBP3, FUS, FXR1, G3BP1, G3BP2, G6PD, GALK1, GANAB, GAPDH, GAR1, GARS1, GART, GCDH, GCN1, GDPD1, GEMIN5, GET3, GFPT1, GFPT2, GLUD1, GMPS, GNA12,
GNA13, GNAI2, GNAI3, GNAL, GNAO1, GNAS, GNAT3, GNL2, GNL3, GNPAT, GOLGA2, GOLPH3, GOT1, GPA33, GPAT4, GPATCH4, GPI, GPKOW, GRB7, GRK2, GRK3, GRSF1, GRWD1, GSN, GTF2B,
GTF2E1, GTF2E2, GTF2I, GTF3C1, GTF3C2, GTF3C3, GTF3C4, GTF3C5, GTPBP1, GTPBP10, GTPBP4, GUF1, GVINP1, H1-0, H1-1, H1-10, H1-2, H1-3, H1-4, H1-5, H2AC19, H2BC13, H2BC3, H3-3A, H3C2,
H4C6, HACD3, HACL2, HADHA, HADHB, HARS1, HARS2, HASPIN, HAT1, HAUS2, HAX1, HDAC1, HDAC2, HDHD5, HDLBP, HEATR1, HEATR3, HEBP2, HECTD1, HELLS, HEXIM1, HEXIM2, HIGD1A, HK1, HKDC1,
HLA-A, HLA-C, HM13, HMGB1, HMGB2, HMGB3, HNF4A, HNRNPA0, HNRNPA1, HNRNPA2B1, HNRNPA3, HNRNPAB, HNRNPC, HNRNPCL1, HNRNPD, HNRNPDL, HNRNPF, HNRNPH1, HNRNPH2, HNRNPH3, HNRNPK, HNRNPL, HNRNPLL, HNRNPM, HNRNPR,
HNRNPU, HNRNPUL2, HP1BP3, HPSE, HS2ST1, HSD17B12, HSD17B4, HSDL2, HSP90AA1, HSP90AA2P, HSP90AA4P, HSP90AB1, HSP90AB2P, HSP90AB4P, HSP90B1, HSPA13, HSPA1B, HSPA5, HSPA6, HSPA7, HSPA8, HSPA9, HSPB1, HSPD1, HSPE1,
HSPH1, HTATSF1, HUWE1, HYOU1, IARS1, IDH1, IDH2, IDH3A, IDH3B, IDH3G, IFI16, IGF2BP1, IGF2BP2, IGF2BP3, IGHA1, IGKC, IK, IKBIP, IKBKB, IKBKG, ILF2, ILF3, ILKAP, IMMT, IMP3,
IMPDH2, INPP4B, IPO13, IPO4, IPO5, IPO7, IPO8, IPO9, IQGAP1, IQGAP2, IQGAP3, IRAK1, IRS4, ISG20L2, ITGA2, ITGA3, ITGA4, ITGA6, ITGAV, ITGB1, ITGB2, ITGB4, ITGB5, IWS1, JUP,
KARS1, KCTD12, KHDRBS1, KHSRP, KIF2A, KIF5A, KIF5B, KIF5C, KLC1, KLHDC2, KPNA2, KPNA4, KPNB1, KRAS, KRT10, KRT18, KRT19, KRT77, KRT8, KTN1, KYNU, LAD1, LAMA5, LAMP1, LANCL1,
LARP1, LARP4, LARP4B, LARS1, LAS1L, LBR, LCP1, LDHA, LDHAL6A, LDHB, LDLR, LETM1, LGALS3BP, LIG3, LIN28B, LIN7C, LMAN2, LMBR1, LMNA, LONP1, LPCAT1, LPCAT2, LRPPRC, LRRC47, LRRC59,
LRRC8C, LRRK2, LSG1, LSM1, LSM12, LSM14A, LSM14B, LSM2, LSM3, LSM6, LSM7, LUC7L, LUC7L2, LUC7L3, LYAR, LYZ, M6PR, MAGED2, MAGT1, MAP4, MAP4K4, MAPK1, MAPKAP1, MAPRE1, MARCKS,
MARCKSL1, MARK2, MARS1, MATR3, MAX, MBL2, MCAM, MCM2, MCM3, MCM4, MCM5, MCM6, MCM7, MCRIP2, MDH2, MDN1, ME2, MED1, MED12, MED13, MED13L, MED14, MED15, MED16, MED17,
MED20, MED23, MED24, MED25, MED26, MED27, MED29, MED4, MED8, MED9, METTL1, METTL16, MGME1, MICU1, MICU2, MIF, MMS19, MON2, MORF4L2, MPG, MPHOSPH10, MPO, MRM1, MRPL1, MRPL11,
MRPL12, MRPL13, MRPL15, MRPL16, MRPL18, MRPL19, MRPL2, MRPL20, MRPL22, MRPL23, MRPL27, MRPL3, MRPL37, MRPL38, MRPL40, MRPL41, MRPL43, MRPL44, MRPL48, MRPL49, MRPL53, MRPL9, MRPS11, MRPS12, MRPS14,
MRPS15, MRPS16, MRPS17, MRPS18B, MRPS18C, MRPS2, MRPS22, MRPS23, MRPS26, MRPS27, MRPS28, MRPS31, MRPS34, MRPS35, MRPS5, MRPS7, MRPS9, MSH2, MSH3, MSH5, MSH6, MSN, MTA2, MTCH2, MTDH,
MTFMT, MTHFD1, MTHFD1L, MTHFD2, MTREX, MTX1, MUC13, MYBBP1A, MYC, MYH10, MYH9, MYL1, MYL12A, MYL6, MYL6B, MYO1A, MYO1B, MYO1C, MYO1D, MYO1E, MYO1F, MYO5C, MYO9A, MYO9B, NAA38,
NACA, NAP1L1, NARS1, NARS2, NAT1, NAT10, NCAPD3, NCAPG, NCKAP1L, NCLN, NCSTN, NDUFA5, NDUFA8, NDUFB4, NDUFS1, NDUFS2, NDUFS3, NDUFS8, NEDD4L, NEDD8, NEK9, NELFA, NELFB, NELFCD, NELFE,
NFATC2IP, NHERF1, NIBAN1, NIF3L1, NIPSNAP1, NLRX1, NME1, NME2, NMT1, NOA1, NOB1, NOC2L, NOC3L, NOC4L, NOLC1, NOM1, NOMO1, NOMO2, NONO, NOP14, NOP16, NOP53, NOP56, NOP58, NOP9,
NPEPPS, NPLOC4, NPM1, NRDC, NSDHL, NSF, NSUN2, NSUN4, NTPCR, NUCLEOLIN, NUDT21, NUMA1, NUP107, NUP133, NUP153, NUP160, NUP205, NUP210, NUP62, NUP93, NUSAP1, NXF1, OAT, OGDH, OGDHL,
OLA1, OPA1, OPLAH, OSBPL8, OTUB1, OTULINL, OXSR1, P4HA1, P4HB, PABPC1, PABPC3, PABPC4, PABPN1, PAICS, PARP1, PATL1, PATZ1, PBXIP1, PCBP1, PCBP2, PCK2, PCNA, PDCD10, PDCD6IP, PDF,
PDHA1, PDHB, PDIA3, PDIA4, PDIA5, PDIA6, PECR, PEG10, PEG3, PELO, PES1, PFKL, PFKP, PFN1, PGAM5, PGD, PGK1, PGM2, PGM3, PGRMC1, PGRMC2, PHACTR4, PHB1, PHF5A, PHGDH,
PIKFYVE, PIP, PIP4K2A, PITPNB, PKLR, PKM, PKP3, PLAA, PLCB3, PLCD3, PLEC, PLIN3, PLK1, PLOD1, PLOD3, PLRG1, PLS1, PLS3, PNKP, PNN, PNO1, PNPLA6, POLD1, POLD3, POLDIP3,
POLE, POLR1A, POLR1C, POLR1G, POLR2A, POLR2B, POLR2C, POLR2D, POLR2E, POLR2H, POLR2I, POLR3A, POLR3C, POLR3D, POLR3E, POLRMT, POP1, POP4, POP5, PPA2, PPIG, PPIL4, PPP1CA, PPP1CB, PPP1CC,
PPP1R10, PPP2CB, PPP2R2A, PPP2R2D, PPP6C, PPT1, PRDX1, PRDX2, PRDX3, PRDX6, PRKACA, PRKACB, PRKAG1, PRKAR2A, PRKCD, PRKCI, PRKDC, PRMT1, PRMT5, PRP4K, PRPF19, PRPF3, PRPF31, PRPF4, PRPF6,
PRPF8, PRR4, PRRC2A, PRRC2C, PRXL2A, PSMA1, PSMA2, PSMA3, PSMA4, PSMA5, PSMA7, PSMB1, PSMB2, PSMB3, PSMB4, PSMB5, PSMC1, PSMC2, PSMC3, PSMC4, PSMC5, PSMC6, PSMD1, PSMD11, PSMD12,
PSMD13, PSMD14, PSMD2, PSMD3, PSMD4, PSMD5, PSMD6, PSMD7, PSME4, PSPC1, PTBP1, PTBP3, PTCD3, PTGES2, PTGS2, PTK2B, PTOV1, PTPN1, PTPN14, PTRH2, PTTG1IP, PUF60, PUM3, PUS1, PUS7,
PYCR1, PYCR2, PYCR3, PYGB, QARS, RAB10, RAB11A, RAB12, RAB14, RAB15, RAB1A, RAB2A, RAB4A, RAB5A, RAB5B, RAB5C, RAB6A, RAB7A, RAB8A, RAC1, RAC2, RACK1, RAD23B, RAF1, RAI14,
RALY, RALYL, RAMAC, RAN, RANBP2, RAP1B, RAP2C, RARS1, RARS2, RASAL3, RBBP4, RBBP7, RBM10, RBM12, RBM14, RBM15, RBM17, RBM19, RBM26, RBM27, RBM3, RBM39, RBM42, RBMX, RCC1,
RCN2, RDH11, RDH13, RDX, RECQL, RFC1, RFC2, RFC3, RFC4, RFC5, RHOB, RIBC2, RNASEH1, RNF126, RNGTT, RNH1, RNMT, RNPEP, RO60, RPL10, RPL10A, RPL11, RPL12, RPL13, RPL14,
RPL15, RPL17, RPL18, RPL19, RPL21, RPL22, RPL23, RPL23A, RPL24, RPL26, RPL26L1, RPL27, RPL27A, RPL3, RPL31, RPL32, RPL35, RPL36, RPL36A, RPL37, RPL38, RPL4, RPL5, RPL6, RPL7,
RPL7A, RPL8, RPLP0, RPLP1, RPLP2, RPN1, RPN2, RPP30, RPP38, RPS10, RPS11, RPS12, RPS13, RPS14, RPS15, RPS15A, RPS16, RPS17, RPS18, RPS19, RPS19BP1, RPS2, RPS20, RPS23, RPS24,
RPS25, RPS26, RPS27, RPS28, RPS29, RPS3, RPS3A, RPS4X, RPS4Y1, RPS4Y2, RPS5, RPS6, RPS6KA1, RPS6KA2, RPS6KA3, RPS7, RPS8, RPS9, RPSA, RPUSD2, RRAS, RRM1, RRP12, RRS1, RSL1D1,
RSU1, RTCA, RTCB, RTN4, RTRAF, RUVBL1, RUVBL2, RXRB, S100A10, SACM1L, SAFB2, SAMHD1, SARS1, SART1, SART3, SCAF4, SCAMP3, SCCPDH, SCFD1, SCFD2, SCO2, SCYL1, SDAD1, SDCBP, SDF2,
SDF2L1, SDF4, SDHA, SEC22B, SEC23A, SEC23B, SEC61A1, SEC63, SEH1L, SENP3, SEPTIN2, SEPTIN7, SEPTIN9, SERBP1, SERPINB8, SERPINH1, SF3A1, SF3A2, SF3A3, SF3B1, SF3B2, SF3B3, SF3B4, SF3B5, SFPQ,
SFXN1, SFXN3, SGPL1, SH3BP1, SHMT2, SHOC2, SIN3A, SKP1, SLC1A3, SLC1A5, SLC25A1, SLC25A11, SLC25A12, SLC25A13, SLC25A22, SLC25A24, SLC25A3, SLC25A4, SLC25A5, SLC25A6, SLC27A2, SLC2A1, SLC2A14, SLC2A3, SLC3A2,
SLC7A1, SLC7A5, SLFN5, SLIRP, SLIT2, SLTM, SLX9, SMAP1, SMARCA5, SMARCB1, SMARCC1, SMC1A, SMC2, SMC3, SMC4, SMU1, SMURF2, SND1, SNRNP200, SNRNP70, SNRPA, SNRPA1, SNRPB2, SNRPC, SNRPD1,
SNRPD2, SNRPD3, SNRPE, SNU13, SOX15, SPAG5, SPATS2L, SPTAN1, SPTBN1, SPTLC1, SPTLC2, SQOR, SQSTM1, SREK1, SRP14, SRP68, SRP72, SRP9, SRPRA, SRPRB, SRRT, SRSF1, SRSF11, SRSF2, SRSF3,
SRSF4, SRSF5, SRSF6, SRSF7, SRSF9, SSB, SSBP1, SSR4, STAT3, STAU1, STRAP, STRBP, STT3A, STT3B, STXBP2, SUB1, SUCLA2, SUCLG1, SUMF2, SUMO1, SUN2, SUPT5H, SUPV3L1, SURF4, SYNCRIP,
SYNE1, SYNGR2, TAB2, TAF15, TAGLN2, TARDBP, TARS1, TARS2, TBC1D15, TBCD, TBL2, TCP1, TDRD5, TECR, TFAM, TFB2M, TFPI, TFRC, THBS1, THOC1, THRAP3, THUMPD1, TIA1, TIAL1, TIMM44,
TIMM50, TJP1, TJP2, TKT, TM9SF4, TMED10, TMED9, TMEM109, TMEM11, TMEM160, TMEM161A, TMEM214, TMEM43, TMPO, TMX1, TNPO1, TNPO2, TOMM34, TOMM70, TOP1, TOP2A, TOR1A, TOR1AIP1, TOR1AIP2, TOX4,
TP53, TPI1, TPM1, TPP1, TRA2B, TRAFD1, TRAP1, TRIM25, TRIM28, TRIM29, TRIM56, TRIP13, TRMT112, TRMT1L, TRMT2A, TRMT6, TRMT61A, TRRAP, TSLIG2, TSLIG3A, TSLIG3B, TSLIG3C, TSN, TSR1, TTC27,
TTI1, TUBA1A, TUBA1B, TUBA1C, TUBA3C, TUBA4A, TUBAL3, TUBB, TUBB1, TUBB2A, TUBB3, TUBB4A, TUBB4B, TUBB8, TUBG1, TUBGCP2, TUFM, TXN, TXNDC5, U2AF1, U2AF2, U2SURP, UBA1, UBA52, UBA7,
UBAP2L, UBC, UBE2L3, UBE3C, UBL4A, UBQLN2, UBR2, UFL1, UGDH, UHRF1, UNC45A, UQCRC2, USP10, USP15, USP39, USP7, UTP14A, UTP23, UTP3, VAC14, VARS1, VARS2, VAT1, VCL, VCP,
VDAC2, VPS35, VPS45, VPS4A, WASF1, WASF2, WASHC4, WASHC5, WDR1, WDR5, WDR6, WDR77, WRNIP1, XPO1, XPO4, XPO5, XPO7, XPOT, XRCC1, XRCC4, XRCC5, XRCC6, XRN1, XRN2, YARS2,
YBX1, YBX3, YME1L1, YTHDF1, YTHDF2, YTHDF3, YWHAB, YWHAE, YWHAG, YWHAQ, YWHAZ, ZC2HC1A, ZC3H11A, ZC3H15, ZC3H4, ZC3HAV1, ZCCHC3, ZCCHC8, ZFP91, ZFR, ZMPSTE24, ZNF121, ZNF281, ZNF326, ZNF787,
ZNFX1, ZRANB2, ZWILCH
